glycogen storage disease IV
Homo sapiens, Rat Genome Database disease ontology annotations

A glycogen storage disease that has material basis in homozygous or compound heterozygous mutation in the GBE1 gene, which encodes the glycogen branching enzyme, on chromosome 3p12.

Identifier: DOID:2750
Synonyms: amylopectinoses; amylopectinosis; Andersen's Disease; Andersen Disease; Brancher deficiencies; Brancher Deficiency
Parent terms: is a autosomal recessive disease; is a glycogen storage disease
Child terms with annotated genes: GSD IV, Classic Hepatic (1); GSD IV, Neuromuscular Form, Fatal Perinatal (1); GSD IV, combined hepatic and myopathic (1); Familial Cirrhosis with Deposition of Abnormal Glycogen (2)
Evidence codes: EXP inferred from experiment; IAGP association of genotype and phenotype; ISO sequence orthology; ISS sequence or structural similarity

Genes annotated directly (4):
- GAA (alpha glucosidase): IAGP from ClinVar PMID:11071489 | treatment, ISO PMID:27747161
- GBE1 (1,4-alpha-glucan branching enzyme 1): EXP from CTD; IAGP from ClinVar; IAGP from OMIM; 30 more
- PFKM (phosphofructokinase, muscle): EXP from CTD PMID:30792690
- RBCK1 (RANBP2-type and C3HC4-type zinc finger containing 1): IAGP from ClinVar
